Disease: Spinocerebellar Degeneration
Species: Homo sapiens
Database: DisGeNET, all sources
UMLS: C0037952
Class: Disease or Syndrome

Score 0.3 or more (1):
- SIL1 (SIL1 nucleotide exchange factor)

Score 0.1 to 0.3 (1):
SUOX

Score below 0.1, mostly text-mined (12):
- FXN (frataxin)
- ATXN1 (ataxin 1)
- APOE (apolipoprotein E)
- CACNA1A (calcium voltage-gated channel subunit alpha1 A)
- CRH (corticotropin releasing hormone)
- HSPA5 (heat shock protein family A (Hsp70) member 5)
- PDYN (prodynorphin)
- SPTBN2 (spectrin beta, non-erythrocytic 2)
- TGFB1 (transforming growth factor beta 1)
- TK2 (thymidine kinase 2)
- TTBK2 (tau tubulin kinase 2)
- BEAN1 (brain expressed associated with NEDD4 1)
